# GOBP_POSITIVE_REGULATION_OF_OXIDATIVE_STRESS_INDUCED_INTRINSIC_APOPTOTIC_SIGNALING_PATHWAY

Organism: Homo sapiens
Source: MSigDB 2026.2.Hs, GO biological process

positive regulation of oxidative stress-induced intrinsic apoptotic signaling pathway

Members (7):
- ADCY10 (adenylate cyclase 10)
- FBXW7 (F-box and WD repeat domain containing 7)
- MCL1 (MCL1 apoptosis regulator, BCL2 family member)
- MMP2 (matrix metallopeptidase 2)
- SFPQ (splicing factor proline and glutamine rich)
- SOD1 (superoxide dismutase 1)
- VNN1 (vanin 1)

Exact source: GO:1902177
